# male germ-line stem cell population maintenance (GO:0036098)

Organism: Mus musculus
Source: miEAA, GO Annotations indirect mature

microRNAs (2):
mmu-miR-223-3p, mmu-miR-466l-3p
